# regulation of ribosome biogenesis

Organism: Sus scrofa
Source: Gene Ontology annotations
Aspect: biological process
Evidence codes: IEA electronic annotation

Any process that modulates the rate, frequency or extent of ribosome biogenesis. Ribosome biogenesis is the cellular process that results in the biosynthesis of constituent macromolecules, assembly, and arrangement of constituent parts of ribosome subunits.

Genes annotated directly: involved in, IEA (5):
AFG2A, AFG2B, CINP, METTL18, ZNF574

Further genes annotated to more specific terms (2):
- KAT2B (lysine acetyltransferase 2B)
- USP16 (ubiquitin specific peptidase 16)

Identifier: GO:0090069
Parent terms: is a regulation of cellular component biogenesis
Regulates: regulates ribosome biogenesis
Child terms with annotated genes: positive regulation of ribosome biogenesis (1); negative regulation of ribosome biogenesis (1)
